Tubulointerstitial fibrosis
Homo sapiens, Human Phenotype Ontology gene annotations

A progressive detrimental connective tissue deposition (fibrosis) on the kidney parenchyma involving the tubules and interstitial tissue of the kidney. Tubulointerstitial injury in the kidney is complex, involving a number of independent and overlapping cellular and molecular pathways, with renal interstitial fibrosis and tubular atrophy (IF/TA) as the final common pathway. However, IF and TA are separable, as shown by the profound TA in renal artery stenosis, which characteristically has little or no fibrosis (or inflammation). For new annotations it is preferable to annotate to the specific HPO terms for Renal interstitial fibrosis and/or Renal tubular atrophy.

Identifier: HP:0005576
Synonyms: Tubulointerstitial renal fibrosis
Parent terms: is a Abnormal tubulointerstitial morphology; is a Renal fibrosis

Genes with this phenotype in their diseases (14):
- ACP5 (acid phosphatase 5, tartrate resistant): Spondyloenchondrodysplasia with immune dysregulation (OMIM:607944)
- ANTXR1 (ANTXR cell adhesion molecule 1): GAPO syndrome (OMIM:230740)
- BSND (barttin CLCNK type accessory subunit beta): Bartter disease type 4A (OMIM:602522)
- CLCN5 (Cl-/H+ antiporter 5): X-linked nephrolithiasis type I (OMIM:310468)
- GBE1 (1,4-alpha-glucan branching enzyme 1): glycogen storage disease due to glycogen branching enzyme deficiency (OMIM:232500)
- MUC1 (mucin 1, cell surface associated): tubulointerstitial kidney disease, autosomal dominant, 2 (OMIM:174000)
- NDUFAF6 (NADH:ubiquinone oxidoreductase complex assembly factor 6): Fanconi renotubular syndrome 5 (OMIM:618913, 4/4)
- NPHP1 (nephrocystin 1): Senior-Loken syndrome 1 (OMIM:266900, 1/1); nephronophthisis 1 (OMIM:256100)
- NPHP3 (nephrocystin 3): nephronophthisis 3 (OMIM:604387, 16/16)
- NPHP4 (nephrocystin 4): nephronophthisis 4 (OMIM:606966)
- PKHD1 (PKHD1 ciliary IPT domain containing fibrocystin/polyductin): polycystic kidney disease 4 (OMIM:263200)
- PTPRO (protein tyrosine phosphatase receptor type O): nephrotic syndrome, type 6 (OMIM:614196, 1/2)
- REN (renin): familial juvenile hyperuricemic nephropathy type 2 (OMIM:613092)
- SLC37A4 (solute carrier family 37 member 4): Glycogen storage disease due to glucose-6-phosphatase deficiency type Ib (ORPHA:79259, occasional)
